# Precancerous Conditions (part 3 of 3)

Organism: Homo sapiens
Source: Harmonizome dataset CTD Gene-Disease Associations
Set type: disease
Association: gene-disease associations by manual literature curation
Measurement: association by literature curation

Genes, continued:
RASIP1 CLCN2 CLCN4 CYRIA SLC44A2 GCC1 CPB1 CA14 HERPUD2 SNX1 NEU2 BLK PLAGL2 CTRL CLTRN ARHGEF5 CDH4 MED27 RBM19 TMEM14C MLLT6 MBD6 RABEP1 CCNT1 PPM1M
VWCE MSH5 TXNRD3 NOB1 TMLHE SEMA4G PDS5B CLDN12 TPRA1 EGLN1 MED1 EIF4A1 ITGA8 AOC3 COL5A3 TBX21 NDUFS8 FNTB PSME3 CNTN1 MSMB INPP1 HTR1D FAM111A CBX7
MRPS18B GLRX3 NPAS2 ACAD9 POLR1B SLC28A2 TDRD7 RBM14 OXTR SIK1 CAMK4 ADAM11 FOXF2 POC1A ZFYVE21 RAB5C ITSN2 ELP1 LAPTM4B TCEA1 SH3BGR MANSC1 ACBD5 MPV17 ZNF217
IGSF11 SPTLC1 FAM114A1 KCTD3 KLHL29 SGMS2 JAM3 ACAD8 MAP3K2 PGGT1B MRPL24 EIF1AY RRP12 BHMT2 RAB3IP TCIM MOGAT2 RDH12 MDFIC SUSD4 HAUS4 CLCC1 EPC2 RHOF N4BP2
GGCT P2RY4 PEX6 UACA STXBP5 PRR15 THOC1 VCPIP1 AIMP2 RDH5 CSGALNACT2 PHF19 DIP2C CLDN15 HPS3 PI4KB PRKDC GABRG2 RBM25 AARS1 CSRNP1 SLC14A1 SULT2B1 HLA-C PITX2
KDM5B SFXN2 MAL2 TIMM17A PLEKHA6 RAB32 MYO5B PPCDC FAM151A USE1 KLHL17 DHRS13 CEP120 ERH ACOT13 PYGO2 ZNF276 AFAP1L1 TBC1D10B ZBTB35 PRAP1 ZNF292 UBTD1 PADI1 KCTD2
DPH6 SCNM1 IFT52 NRSN1 CTDNEP1 EMC4 EVPL CORO2B NUDT13 TSC22D4 COA3 MED15 BMP8A IQCK ATXN7L1 TANGO2 ECSIT PIGZ KLF16 SNRPC LRP1B TMEM41A RECQL5 MON1B MIGA1
TRMT11 SFT2D2 TREX2 MED26 GRAMD1A RACK1 E2F2 GRIN2A EIF2AK3 CSF3 FBXO17 LRRC37A3 ANGPTL8 TRMT61B LCE1F CFHR2 ADRA1D P2RY2 ADAM10 ADAM19 SCN1A ENTPD1 CTBP2 PSMD8 TCF12
CHD2 COX8A CDADC1 ADAP2 TCAP OSTM1 CPXM1 KCMF1 CERK CDK20 SNED1 ODF2 CBX2 CLEC4F POLR3B NOP53 TBC1D15 DSN1 SPIRE1 ATP2C1 H3-3A WDFY1 IFI16 GNPTAB USP32
REEP1 GRWD1 KLHL23 SLC49A4 SMARCB1 MICB MS4A6A NKD2 HACD2 NDUFB7 ABCA7 HYCC2 SLC26A11 SLC39A5 MYEF2 FYRD1 CLSTN2 THRAP3 ELMO2 ARF5 HEMK1 TFE3 TMEM38B SEMA3E TOM1
OPN3 MYOCD FASTKD2 RAB38 DOK2 ASB9 IKBIP FKBP2 BTBD2 MAP2 ITGA2B MARCO PPP1R14A NMT2 NEUROD1 RCN1 ANK2 LGR4 DNAJB11 VAMP2 CD93 IRF8 STXBP1 TPP2 SLC2A9
CCKBR OBSCN ZDHHC3 ZNF655 RBM26 DROSHA NTF3 FRAT2 MPND MTFR2 CLRN3 SYNM CCL21 C1QTNF12 NUFIP2 ZNHIT3 ZMYND12 SLFN12L MANBAL PAOX PAQR6 EIF3G SMG6 BCAP31 ZFC3H1
EEF1AKMT2 DHX38 KANSL2 GORASP1 TTC4 NFU1 KRT79 CYP4F11 MED18 SLC25A46 HES4 ISM1 RRN3 PIGY TMEM9B IFIT5 CEP131 PPM1F ZBTB21 TAF1A DYNLRB2 ZMYM4 CCDC137 KLHDC7A ADAM15
NDEL1 PPP1R13B RSRC1 MOS MOK USP10 SMIM14 HK3 TP53I11 BPNT2 LIN7C GTF2F1 CCDC6 MRPS28 RIOX2 PIAS3 RALB POLI POLE4 EXOC3 TTPAL MPP1 DNAJA3 ACTR2 COX11
BET1 CACNB2 RPL34 H2BC8 H2BC14 FBXO3 PLXNB1 MFAP5 CRMP1 FRMD8 WTAP NRAP SYNJ2BP KRT20 RUNDC3B MRPL45 ARHGEF1 ZBTB4 XPNPEP1 E2F4 LTBP3 SLC25A16 NHSL1 PPM1H MLX
GRAMD2B BRIP1 EAF2 PNN CKLF AVPI1 ARHGAP29 CAV3 RAB8B ACAN DYRK2 CTNNAL1 DDR2 ATXN1 IKBKE SMOC2 AKAP1 PAK3 CUL3 FRY FKBP1A P2RX7 IRAK1 CCR7 SLC18A2
TBXA2R CSRP1 MLXIPL RPS20 CBX3 GRK3 TRPM7 DNASE1L3 NDRG4 MYH11 C2 CYP39A1 GAS2L1 SERPINB6 MARK3 GTF2H4 LIAS MTPN PDHX SFRP5 MAGOH HCFC1R1 SHOC2 ERO1B NRM
DGCR8 PSMD5 PHC3 MORC3 ZP3 SMYD2 ASH1L PSPC1 IMPDH1 EXOSC9 PNMT TNFRSF10D TICAM1 PLEKHH1 M6PR ANGPTL6 CLN3 NRG4 MDN1 HACD3 FTSJ1 IFT122 CLCN7 MRPL23 HLA-DRB5
TIMM8A NMNAT1 CCDC34 SENP6 NUDT5 OSBPL8 INTU LYST UGT1A5 CTHRC1 TXNDC5 ZNF207 DOP1B SEPTIN8 SOX6 LORICRIN PTPRM MRPL9 MIP CGNL1 TIMM10 SOCS6 TRIP10 GPR88 DUSP13B
SHROOM3 TRIM38 GPR35 PRRC2A ST6GALNAC4 GBP6 DFFA MAGEH1 FHDC1 SYNE2 FOXP3 PLXNA2 ETNK1 COX17 SPOCD1 CHGA SPINK4 IMPA1 ADHFE1 H1-10 MERTK PVT1 SPAG16 MAP1LC3A CCR4
DPP7 SLC17A9 PCID2 DPH3 MTX1 SAMD5 PSMG2 LAIR2 SYNC RSPRY1 ARHGAP27 SVIP SIPA1L3 NCKAP5 GMIP POGLUT3 DPY30 MED8 EFR3A DCLRE1A INTS3 NEMF FRRS1 ASCC2 DNTTIP1
NBEA ARHGDIG PYCR2 PPP2R5D CAPN15 MAD2L1BP POLR2C CMAHP UBXN6 ARFIP2 ZNF608 KDM5D RPRD2 ZCCHC24 CDC42EP5 SLC7A6 RIN3 TPD52L2 B9D2 KRIT1 TMEM33 PLCL2 DDX24 LIN7B CEBPZ
WDR3 ZNF787 DNA2 ZNF704 ATP6V0A2 NANS GNG8 LRATD2 LPAR6 ACAD11 ARMCX2 LACTB CEP170 SAR1B RPS6KL1 RNF146 IGF2BP2 MAP4K1 RHOJ DYRK3 ITPA ARID5A NDUFB4 MYL4 CHD1
SMIM3 RAB24 SLCO4C1 EBNA1BP2 ARHGEF12 NR2C2 LRPPRC AP3D1 NINJ2 BCS1L SPSB4 ADAMTS7 RBM15 SLC6A18 BCAP29 WDR36 DMTF1 PDZK1IP1 CABYR GIMAP3P GDF9 ABCA8 SLC49A3 RPL26 SCN4B
MYH3 YPEL3 NIN KANK3 EMB PYGB ACTR3 TYRP1 CACNA1D SLC15A2 DDX3X PSPH GPER1 GRIN2C HAS2 EDNRA STAT6 PSMB7 SH3KBP1 SERPINI1 PFKFB4 TNFSF4 UBE2N ERN1 RECQL4
SORBS3 PGLS MPHOSPH6 TEAD4 EBPL OBSL1 BAP1 ATRNL1 PHF1 CTTNBP2NL TMEM50B ULK2 TCEA2 RHEBL1 PEG10 HSF2 SLC24A3 FAT4 SCIN CHD1L NMB CHD4 GRPEL2 SLC43A3 COQ7
NAPA VARS1 SAMM50 HASPIN VAMP5 BATF DCUN1D4 GJB5 EPB41 STRIP2 MUC2 HTT FEZ2 HACD1 ABCB10 TBC1D1 DDIAS ACYP1 CCNL2 SP110 AK5 GBP4 SELENOK MIR96 CAPSL
CYTH2 CTSO NOSIP CEP192 PRAF2 TBC1D14 ERICH1 ICAM4 ADAMTS12 GALC PRMT2IP SLC16A13 ARID3B PIGN COG1 COASY MIOS TGS1 NUMBL MTCP1 RELT SEC14L3 MRPS15 DGCR6 MRPS22
TMEM186 KCNK15 LYPLA2 IKZF5 MRPL22 POLRMT PSENEN RAB4B VIP CLDN9 NHLRC3 SH3TC1 GNPDA2 PPP1R16A CASKIN1 PDIK1L KGD4 ASB7 C8B DAPK3 CSF2RB LAMP1 IL10RB NISCH TJP2
H4C16 ALS2 NPR1 TYROBP GRIA3 TNNI3 MIR21 PTGES3 RCOR2 GFPT2 CBLC CEP290 RAB12 PPP1R9A AKAP10 DNAJC7 MEOX1 RPL18 GYG1 ANKRA2 SRP72 MOSPD1 ITGAE NACC2 CLMP
SIPA1L2 PLCD4 H1-3 CBLL1 INSM1 ZC3H12A P2RY14 FASTK GAR1 PSMD2 BRD3 GAB2 JPH1 LONP1 JMY SLC25A22 SLC25A24 HAX1 EBI3 NDUFB3 VAMP4 KMT2C NOD1 TMTC1 BABAM2
ROBO4 FPR1 RPS6KC1 SSBP2 PCBP2 TOX ZMPSTE24 PCMTD1 KIFAP3 SDCBP2 STMN2 SPCS2 COL6A1 APOD ALDH1A3 USP14 MAPK6 HCK CREG1 GLRA1 DPYSL4 SLC5A6 TACSTD2 NFATC3 PPP1CA
EIF4B GRIN1 GABRA1 CYP4A22 TSNAX ZC3H15 LY6G6C TSPAN14 CHST12 ARL6 DCTN2 HERC2 VTI1A SCGB1D2 TBC1D10A ENOX2 TIGD2 CNKSR1 TBC1D19 PALM FAM50A CST7 MRPL39 FBXO33 MRPS23
SMYD4 NOC2L TOMM40L ABCD1 ZFYVE19 IL34 NUP62CL DCAF13 GLE1 PIEZO2 DHRS1 BRF1 GET3 XPNPEP3 SLC35B4 NEUROG3 ASPSCR1 SPNS2 GPR27 LIN37 YLPM1 CD99 STRA13 CDK5RAP1 NUBP1
TMEM9 TIMM21 WIPF3 STARD7 RFXANK TMEM115 SLC35A2 MAGI3 MCM3AP CNIH3 GMCL1 PHF13 KIF13B RPL31 PNOC NDUFV2 CARTPT RBBP8 ARF1 PTPN14 MAP1A GNS SI MXRA8 MRPL17
PCDH18 NRIP3 NIF3L1 XIST CBX1 DCAF8 LARGE1 REST MTFR1 SLC13A5 ARHGAP24 NGB FNIP1 PLOD1 NCKAP1 CDCP1 SLC25A23 NELFE IL18R1 MTA1 ARSA DNAJC1 PPP4R3B USF2 RAB10
TMTC4 SLMAP ACOT9 BICD1 MTMR4 UIMC1 POLD3 LAP3 ATF7IP PHTF2 UGT2B4 TRMT112 KRTAP3-1 KCNMA1 QTRT2 FSCN3 SERF1A GHRL ZNF771 ZNF281 OTUD3 PENK TNFRSF10A CHRNA3 KCNA1
WDR12 H1-5 MIR22HG IGSF6 CLSPN ULK1 PITPNA ZHX2 KPNA1 TRIM25 CDC42SE1 CCNO TTF2 MMP19 CILK1 IKZF1 SP4 KIF2A GTPBP4 PSCA PCDH9 CCDC85B SLC16A4 RAP2B BACE2
DYRK1A NUAK2 LDHD COL4A5 PLPPR1 PPP1R15B PDE9A ARF3 RNF103 RPS9 KIR2DL4 ZNF597 REL TNFRSF25 NRXN1 PTH1R RHOA SAFB DEFA5 RGS18 TM9SF1 KCNH5 CDC23 ITK VPS54
CHMP5 LRRC28 VPS28 SCRIB IP6K3 CYP4X1 SLC4A8 TCTA FAHD2A TRAPPC4 ILDR2 LTO1 WDR43 SCML2 TBC1D17 TADA2A LRRC49 ENDOU GBA2 BPIFA1 PAQR3 PAQR5 PABPC1L POLR1F KCTD9
XPO4 MSL1 TBL3 TOR2A METTL21A TXNDC11 CIZ1 PHF5A LGALSL CORO7 KLHDC8B B3GALT1 WASF1 SLC25A42 DDO LSM2 RGS7BP SCMH1 YOD1 PARP8 TCP11L1 SZRD1 MICAL3 CUL7 UBLCP1
MORF4L1 AMZ2 PDE12 GHRHR PCBP3 NAIP OSGEP ITPRIP METTL9 ARL8A L3MBTL2 COMMD5 RGMA SPIB CPEB3 TLE5 SMARCC1 WWP1 NECTIN1 FSHR LRRN3 ABL2 CACNA2D1 CH25H GP1BB
CMTM6 TMEM45A TK2 LRIG3 EIF3B ERAP1 SNX16 ZFR RCN3 SGCB MYL6 CPLX1 RUVBL2 CACNB3 H2BC12 NNT PEX19 ALOX12 YES1 RNF14 TAOK1 PRKAG2 IL12RB2 NKX2-1 PEX2
SLC25A15 AMPH HEBP1 CDS2 SIVA1 ABR SPATA20 THBS2 TAPBP GTF2B HTRA2 MUC5AC CALM2 PDX1 MT1H NAB2 SLC25A1 IFNGR2 DUSP2 CANX CASP8AP2 GALR2 IL2RA IL9 ABI1
MMAB PRMT2 EWSR1 MANEA ACSM1 IPO4 SAR1A UAP1 EPSTI1 CENPH RBM33 NOVA1 PATJ TNFSF14 IRAK3 CCRL2 GASK1B RRAGD WIPF1 FRK COL13A1 TRIOBP KCND3 PHF11 SELENOF
CEP128 GRIN3B ISL2 GPR18 EIF3H PPP2R3C SH2D5 MIER1 CD72 SNRNP35 ZBTB7A KCTD10 CALCOCO1 AGAP3 RUSC2 RWDD2A GOLGB1 NADSYN1 TEX10 ZFP90 MRPL11 TRMU HELZ KLHDC10 F2RL2
IL20RA TMEM62 TMEM68 DHX16 MPV17L AAMDC SECISBP2L ARHGAP28 INSC MRPL40 NEK3 TSPAN31 SSU72 OMA1 FAM53C ARMCX1 HS3ST3B1 CCDC28A BCAS3 HLA-DMA MLKL RP9 CLN5 DTNBP1 CORIN
WWC3 USP13 H2BC10 PIBF1 ARMC1 CEP152 ATXN7 TMEM120A ADCK5 RAE1 IL11RA TMEM144 CMKLR2 UROC1 TMEM11 MEX3C PLEKHA4 PPM1L MINDY2 CDKL5 RHNO1 ARMC9 PRELID3B WDR62 TMPRSS4
ADPRHL1 FKBP9 IL13 ITGA5 TDP2 SYPL1 PIANP ZKSCAN8 HMBOX1 ADAMTS18 BIVM PRORP BCL7B PRXL2C SPRR2G YIPF2 CLEC4G IER3IP1 ZNF362 SEC22C SETD3 TCP11 ANKEF1 RNF168 PDHA1
ERO1A STAT5B HRK TOP2B HEY1 FOLR1 KDM1A MPC1 RNF128 ACVR1 GRIK5 CRY2 DEDD FNTA SYVN1 SOAT2 SRPK1 DLST SNRPD1 HOXA5 IGSF1 SAMHD1 DLG5 NBR1 CD302
PXDN TNIP1 IFNAR2 PDLIM4 SUV39H2 CUL4A YWHAQ CACNA1C BMPR2 CGB3 MS4A1 PRR15L MCRS1 RIOK1 EMC3 SNTB2 NDST2 DDX42 JOSD1 POMP C2CD5 MPPED2 ANAPC11 ST7L TMOD2
ERGIC1 MPDU1 WDR11 NTN1 DOCK5 ABCB7 HERC6 ANKMY2 TUG1 TMBIM6 SNAPC5 SPATA6 PACC1 PDXDC1 EXTL1 CHMP2A LY75 ARFGEF3 MYL12B H3C2 ARHGEF9 ZC3H3 CHAD BCAS2 TTF1
SASS6 CTDSP2 LYPD6 NLRX1 DGKH EXOC8 DHX33 TTC8 SLC44A3 PFDN4 RAB26 HAUS8 AVEN ATG10 HGS SEZ6 HEATR3 NIPSNAP3A PLCXD2 ATAD2B SLAMF9 CNTFR TEX9 MMD2 TBC1D7
CEP85 ASPNAT SEMA4B TSTD1 ADPRS PDE4D ACSS1 N4BP2L2 ZFHX4 YBX1 ETNPPL BRD8 ATP5PF TNRC6A AP1S2 ARL6IP1 DNAJB5 PBX2 CDK16 TIMM8B FBXW7 ATP1B2 SNRPB MLLT3 CIDEB
TOX3 ABCE1 TRAIP PTPN22 MAPK4 WNT7A OSM YRDC UBFD1 TIMP4 CTNND2 PTBP3 GRIK2 CAMK1 EIF2B4 MICAL2 OAS2 MBD2 CLIP4 SEPTIN11 LAMA1 PTGER1 KL GOT2 TPT1
EPB41L5 DENND2C RASA4 LRRC25 USP16 ZDHHC23 MIR185 EFCAB7 MGME1 ACSF2 ASAP3 GNPAT GSAP DDX4 SKIC3 TMSB15B NAGLU SNX13 MAGOHB NBEAL1 CLEC14A GALR3 BRF2 CNOT6L AFF1
ISCU CANT1 CA4 NAA10 MTERF3 UTP15 SRP19 ZDHHC7 RPTOR RAB1B LRRC8A C1orf52 MED20 CD6 GOLGA5 OVGP1 AKR1E2 RNF24 MYOC DMKN PPP1R16B CMAS TRIP11 SERAC1 MYPN
USP48 MRTFA TMOD4 RMI2 EXD1 MARK2 RHBDD1 PTGR2 ELAPOR1 BRWD3 NOP14 GRTP1 ZNF367 ACD HSPB9 SLF1 SH2D3C GEMIN2 EIF3M DDX56 CACNG8 SEC16B MADCAM1 RAVER2 SPAG1
NAPB NUDT16L1 CEP97 GMFG SENP2 FBXO8 MFAP3 AQR PACS1 MRPL54 C11orf52 ANKRD29 ARFGAP3 FGFRL1 KCNAB3 COG6 OVOL1 PRKRIP1 VPS33A STAC3 COMMD1 STX16 SLC17A4 LCE1D EIF2A
DDX19B SSTR2 GABBR2 DRD1 RAD54B BMPER RAB5A KNL1 LRPAP1 KCNK2 TRIM28 BPTF GALNT3 CLCF1 FOXJ1 SHISA2 MEF2D CD163 THPO FOXC1 PAPOLA GTF2I CLDN11 ALPI AK1
ADCYAP1 TSPYL2 CFDP1 NEIL2 MAD2L2 HNRNPC SRP54 GTF3C1 TM7SF3 SWAP70 RRP7A TM2D1 SNRNP70 RPP25 MYO9A CHML RASSF9 PKN1 SDF4 GUCY2C OSBPL7 PKP1 NECTIN4 PRMT6 CD19
ADCYAP1R1 EIF2B2 RNF152 RTCA PEX7 KCNG3 ACP6 GZMK SCN7A SLC22A8 SNAPIN RPL29 CHST8 LHPP PDXP SLC25A39 NKIRAS1 GTF2H3 UBA3 HACL2 INF2 DHH SH3GLB2 HOOK3 NEK9
CMTM8 TMEM150A VAPA FITM2 BRI3 AGPAT1 UBR1 COPB1 P3H2 KMT5A RBPMS2 ATG4B SBF2 GPAA1 NUDCD1 NPRL3 SIRT7 IMP3 SNX8 ZFYVE1 RELL1 SIX5 SNRPF RBBP5 ARHGAP1
CENPP RANBP9 GOLPH3 PPM1J SMC5 DNAAF1 TUBGCP3 TGDS PCM1 JMJD1C DCTPP1 IFI44L KCNB1 CYTIP ASIC2 MAGI1 E2F5 ATG5 SLC22A2 SLC22A6 SYT1 XRCC4 COMTD1 SPINT2 IRX5
SYNGR1 SFTPD AKT3 LRBA CLEC10A GPRIN2 AFDN-DT GPN1 AUP1 MIR494 IDUA ZNF236 STARD6 SPIN2B ARHGAP44 NKIRAS2 LY9 GATD3 CARS2 ATP6V1E2 TPSG1 PCNX3 ANKLE2 GFI1B EID2B
LAGE3 TMEM154 ECD TNS2 ZNF644 TPPP CRYGD ACTR8 LCN15 RAB9A WDR81 BTN3A3 GIN1 ARHGAP6 AFG1L TUBGCP6 FAM20A ACBD6 TGM5 TMEM71 USP54 MAPDA CYTH1 MGAT3 TMC4
TMEM165 MTCH1 PDSS2 INPP4A JPT2 CDC42EP4 IFT70B CD247 PNO1 FXR2 MAPKAPK5 TREH RPGRIP1L CEP350 AP2A2 AKIRIN2 ARHGAP20 MATN3 TM9SF3 RASGEF1B PDCD1 SEC22A ACTR1A MAPK15 MRTO4
CYP20A1 TRPM2 SYMPK TRMT10A WRN RIOK2 MARVELD1 LARP4B GNPNAT1 RRP15 ERC1 SLC35B2 DLL4 STX7 HYCC1 RPL35 LCOR PLEKHB2 RSPO3 BCL7C BCL7A NSMF TEC IFNAR1 IFT74
SERPINA12 NSMAF CDH6 PIGC AKAP7 ZBTB17 CHRD SIN3B CCDC92 GSE1 TMEM41B IRAG1 FIBP TAF12 FCMR DOK1 ZMYM6 NDUFB10 ATF6 TLR3 TAP2 GDPD3 PREP F11 HDAC6
ATIC TRA2A AMD1 RBMX WNK1 RPL13A CACNA1H SLC22A11 PYCR1 ACMSD MAP7 PIK3CD HAVCR1 SLC18A3 CYSLTR2 ZFP37 PRPF18 MYL3 SNX4 CHST1 LAMB2 CRABP1 KCTD14 PABIR2 FANCB
ATP10A HERC4 PPP1R14C KISS1 SCFD1 MYOD1 SLC25A51 PLA2G4C ARFGEF1 PUM1 AGPAT5 UBR7 CHRDL1 CREB3 MAP4K3 CD34 RHOG ELMOD3 SETD6 RBFOX2 FGF6 EXOC2 YME1L1 IKZF2 TP53TG1
RASSF8 ADAT2 SEC24A ENSA SMS GLIS2 CUBN RAB20 SARS1 NAGA SEC61B CALN1 SAP30L FUCA2 TRMT61A SLC26A3 SACM1L MLH3 HINT3 SLC4A11 RAB43 TINF2 AGA ZBTB10 FGGY
PAK1IP1 GMPS MRPL30 FOXK2 LTV1 CRYBG1 PCMTD2 HSPA12A NUP35 KCNQ3 SLC8B1 MT1E PRKN SELP CYP27B1 HHEX DCD DDA1 ANTXR1 TACO1 SFR1 TNP2 F12 SYCN FAN1
MIR27A GNB2 MAF1 AMELX YY1 PLP1 GNAO1 OGN SEMA5A CACNG5 CXXC1 GPR161 RNF40 CDK3 C2CD3 STARD3 GTF2IRD2 ALOX12B CNRIP1 FBF1 LSM8 RHBDL1 GPN3 VWA8 DNAJC17
DNAJB13 ZNHIT2 EXOSC1 TTC32 KMT5C LRTM1 SPAG6 SIRAL1 LEMD2 TRIM41 CIC GIMAP7 POC5 RSPO2 OLFM3 TIAM2 ZBTB41 SMARCAD1 ENPP6 MTMR12 FOXK1 SLC35A5 MVB12A ANAPC16 TSPAN9
DNAJC30 PHF12 BRIX1 RARG BDKRB1 RLF SYT7 UNC5C CRYZL1 MOG GTF2H2 ANO10 CHST11 MIR155 PHF3 RASGRP3 SNAPC1 COMMD10 TCIRG1 LUC7L LLGL2 CPZ PDCD6 AP1S3 UQCRQ
CCNY KCTD5 G6PC3 HOXB9 SPEN MCOLN1 TMEM63A FBXO2 SNTB1 EFNA4 APEX2 IL17RA FAM3C FCGBP PDRG1 CRBN SYBU TRIM36 USP25 MALL PTOV1 PDE1B ADAR GABARAPL2 PBRM1
PPP2R2C PANK2 SNHG32 SLC25A32 PKIG TSPAN33 DHTKD1 ABCA6 ITGB1BP1 TMEM123 SRP68 ARHGEF18 AP1M1 VPS41 AFDN ING2 VASH1 PNPLA7 SCN1B CARHSP1 NTSR1 CD82 KIF1A FXYD3 PSME4
THBS4 PRKAA1 NR3C2 CA9 CALB2 SYN2 SMAD6 HILPDA HLA-DRB1 TLR1 LAMA2 STIM1 ZFPM2 MRPS18A EPHB6 TPCN2 AIP PLVAP MIR22 CHST3 TC2N BPNT1 RAPGEF5 WDR18 POMT1
RHBDD2 TTC14 TMED4 KAZALD1 HARS1 DNAJC21 KANK4 PRKRA CGGBP1 FSTL3 MFNG RAB28 NSG1 HUNK ZFYVE16 GALNT6 DKK2 LHX1 MYO1C GTPBP1 PCGF5 ATP8B2 FERMT1 GBA1 NDUFA9
VRK2 PEX14 IL17RD PIGQ MEP1B NDUFS7 LRP10 CD79A NAAA MOB3B MNAT1 ANKRD28 YARS2 GINS4 SH3BP4 MFSD1 ATG3 EMG1 SUGT1 YIPF5 ATRN CGA CDK17 OCA2 SLC4A1AP
A3GALT2 ACKR4 OXNAD1 PRXL2B DYNC2I1 GPR68 EIF1B NAXD DCAF4 TMEM203 CYP2A7 FHIP1B POM121 ZFPL1 LRRC40 MRPL47 PCIF1 FADS6 TLCD2 NAPRT LYZL4 TTC38 PSD4 FAM161A YIF1B
GPATCH3 FOXJ3 PELP1 CA11 C1orf21 SENP3 ADAMTSL1 HAUS6 OSBPL9 APLF VPS18 USP20 CYB5R4 NHP2 TBX6 DNAL1 PHLPP1 SYAP1 DDHD2 DCLK3 TTLL10 UBTD2 MAST1 RTCB ADRA2C
CHRNA2 IL2RG CYLD SLC16A7 SLC25A3 GAA LTC4S KCND2 HBP1 WNT1 THEM5 VPS72 AAAS SIDT2 RAB3GAP2 EPB41L3 ASTN2 RIN1 INSL6 MARK1 CHIC2 WBP4 TIPE1 MBTD1 TMEFF1
SSR4 DCAF7 EME1 KLHL5 ZC3H13 BRD4 RAP1B REC8 MBOAT1 ACBD4 AMFR PPCS TULP3 SEMA7A CSPP1 MGAT5 ZBTB1 MYCL GTF2A1 CCDC90B RBP2 SDAD1 RASSF3 SESTD1 RAB21
UNC45B CEPT1 CCT4 MED14 PPTC7 MARCHF7 RAB1A CLNS1A BLMH SPSB2 AP1B1 SLC35D2 MTNR1A SERTAD4 MTMR7 SSBP3 NAV1 CREB3L1 PRR11 ATP5PB NLN ELOA HIVEP3 PRG4 MAGI2
HUS1 STX12 PDE4C HBG1 FBXO10 ZNF653 FAM174C UFSP1 BTNL8 ZNF189 ATG9B C20orf204 NCOA4 TFAP2C KCNJ11 CD274 KDM3A GAS5 CLGN MSX2 L1CAM PPP1R12A GNG11 ADRB1 LTA4H
NANOG SYN1 AZGP1 CGREF1 PDCD5 DMP1 CRTAP SUGCT SLC17A3 TTC23 ADCY1 GLT8D1 SREK1 UBA1 LRP6 GALNS DVL2 LCT SPATS2L MYL12A NAP1L5 MYBPH KAZN H2AC25 MAPK8IP3
GEMIN6 SLC25A29 MSRB3 MANBA MEIG1 EMCN NDUFB9 ARHGEF26 CDK19 PAEP RPL30 KCNMB4 SLC16A11 MAPRE3 AKT1S1 CD5 SRR SMARCA1 ARID4A IL27RA RNMT SPAG4 ARHGAP17 FBXO21 OSTC
L3MBTL3 PPP2R2D LYPLAL1 TRIM32 RSU1 OTOP1 TMEM267 GABRG1 CACNB1 ARHGAP35 AKAP6 GMEB2 TOP3B TEFM TMEM131 ZFAS1 NAA25 EXTL3 FAM117B TGM4 RALY SGSH INPP5K UPF3A PPP6R3
KLHL20 SNX12 HRC FEM1A SCAI ZFAND1 TMEM127 AURKAIP1 KAT8 PTGER3 XKR8 ABCF3 PAX4 NXPH4 PUS7L EIF4A3 ZBTB11 FOXI2 SCAMP4 SIDT1 NAA80 KLHL18 EFCAB11 UBALD2 ANKS4B
TMEM201 ELOF1 HEATR5A EXTL2 CPO TMEM259 UGT3A1 RAP1GAP2 MED23 MAVS KCTD6 SETD1B RNF32 LGI4 RAPSN OTUD6B MARCHF1 VPS11 TMEM120B ASPDH NSMCE1 TENT4B RC3H1 SLC9A6 DPY19L3
ASIC5 CYB5D1 DTD1 ZPR1 PLEKHA8 ADAM8 CCR1 VPS13B CDC42EP2 EHMT1 CKMT2 PLCD3 AGAP1 DCPS PDZRN3 EMILIN1 CLEC4D CKAP5 MIA2 AP3M2 CXCR5 CHFR ASAP1 CHN1 PAG1
GDPD1 PDGFD ATP6V1C2 UCHL3 POPDC3 CD22 ELL3 GALK2 DGKZ TENM2 HIC1 SPN KMT2E MREG PLEK SCARA3 KBTBD11 MBD3 CMTM7 CLSTN1 RMND5A SRP9 TSPAN2 ZMYM3 HEYL
BANP MT4 FZD1 P2RY1 CRH TUBA1B CXCR1 PMEPA1 ASIP RPS2 NACC1 RMDN1 TMEM208 MIR31 PPME1 DLGAP2 RPL36AL LDLRAD3 FAM241A ZNF337 RPS23 KRTCAP3 H4C6 COX19 ZNF622
UGT2B10 SNHG7 EPB41L4B LRRC45 TASP1 VOPP1 TMEM156 PPP1R12B SEC16A EMC6 LRSAM1 ZBTB34 TRIM44 MON2 CBY1 WDR90 IFT172 NVL PRKAG3 THUMPD3 SLF2 SLC9A9 CYP4V2 CNGA1 FBXO25
MIR25 CHST9 CIP2A RALBP1 SMPD2 TMEM256 BCL2L14 CA5A SCO1 CCDC77 OCIAD1 HCLS1 APBB1 TMEM209 SCX NUP214 FIS1 EHF TMEM161A DKKL1 EFHC1 ALPK3 CCDC59 PBXIP1 ACTR10
BAG6 EXOSC6 POT1 PIAS2 MSANTD3 VPS37C OSER1 HNRNPUL1 POLK SNX14 NXN MARVELD3 BTBD10 DGKD PLXNA3 SPHK2 TRUB2 TBC1D22A CPSF6 TMEM74 ADAMTSL5 SFXN3 RAB3A DCUN1D3 DAPP1
FOXI1 EDEM2 ZBTB48 ATPSCKMT OCEL1 THAP4 N4BP3 TMEM25 ADAMTS3 NETO2 ZBTB5 RNF216 ZCCHC9 GOLGA1 MIR141 DNAJC4 SERTAD3 KIZ POLR2K CACNA1S PKHD1 DOK6 SHROOM1 KIF5C FAXDC2
GRAMD4 BCL11B PANK3 C3AR1 CPEB1 TSPAN13 IGSF9 HNRNPD SPTBN2 RNF34 SURF1 TTC39A LURAP1L RAB15 ING3 TRMT1 ABHD11 HCFC1 CHRM2 NLRP3 CBL ADH5 SULT1A3 SLC46A1 PPP2CB
SLC6A2 CLCA4 SCAND3 TSSK2 M1AP ATG2A SECTM1 RUSC1 POU3F1 STK32C ZNF799 CXCL6 CYP2A13 COLEC10 IFT140 RRP36 FAM178B DDX18 TSTD2 HMGB3 NACA SNCB BUB3 STAMBPL1 PRSS2
GPR19 SUN5 MOXD1 CCNI ASCL2 TFCP2L1 APCDD1 PRPF19 RAMP3 IFT80 F9 TOR1A ECHDC1 WASF2 SNAP29 ADH1B RPLP2 IFT25 C1QTNF4 LAMTOR2 PILRA EMILIN2 HIP1R LDB3 CAPN6
YPEL2 STK11 ALG5 TMEM69 RUFY1 MIPOL1 WRNIP1 NXT2 TMCO6 GKN1 ALG6 TRAPPC3 COPS8 NCAPH2 WDR7 ZNRF2 DUSP22 FCSK MTO1 TARBP2 PRR5L EIF3L CDC26 VPS39 TRMT10C
POLM PPP4R2 RSPO1 LRRC58 EPS8L3 SCGB3A1 IL22RA1 H2AC11 PDE6A IMMP1L TMIE INO80C SEMA3G CEP135 C21orf91 TOX4 FASTKD3 CAPN3 BEND5 GGA3 UBA6 ZYG11B MAML1 HERC3 CPVL
ZNF148 RAB29 TLCD5 SRA1 THADA TM2D2 NEK8 PHOSPHO2 POFUT1 MARVELD2 MIXL1 CENPT MRPL27 STX4 TTLL5 LCN12 RDH14 WDR54 DRAM2 SYDE2 CELF4 PARP3 CRTC2 TMEM141 ZBTB14
JAGN1 TAB3 NAA35 RANBP6 AP3B1 NCLN GPR87 METTL8 ACTL6A CNIH2 CYP2G1P SMPD1 HLA-B CACNA1G ADRA2B RAB6A GNG2 KCNJ16 TMEM45B INPP5D RPL35A FBLIM1 NKX2-5 RAB11B TIMM13
GBX2 CLINT1 KIFC3 GLTP EPRS1 GABRP GLCCI1 ARAP2 ELAVL2 CYB561 TLR5 MIR122

Link: http://ctdbase.org/detail.go?type=disease&acc=MESH:D011230
